pharyngeal lumen
Caenorhabditis elegans, WormEnrichr library Anatomy AutoRIF Predicted zscore

Set type: genes predicted for the term from their co-expression with genes already linked to it

Genes (200):
nmgp-1, F42C5.9, cutl-10, prmn-1, C05D12.1, inx-15, exc-5, C06E2.1, ZK154.4, lin-18, F52B10.3, rrc-1, bus-17, F14B8.5, gpa-17, C14H10.3, gei-1, hog-1, cpn-3, kin-29, M04C3.1, T25B9.1, lron-8, sma-5, ifb-1,
F14B8.6, nrfl-1, K04A8.1, deb-1, sgcb-1, unc-83, nhl-1, mnr-1, eps-8, unc-43, W02B12.1, rml-3, R07B7.9, spp-13, tmem-24, hum-6, dsc-4, unc-24, gtnt-42, C29F5.1, F17C11.12, B0507.1, bus-12, dhs-21, F01G10.6,
nhr-136, pfut-1, nhr-8, F32D8.7, sptl-2, F55D12.2, egl-19, alp-1, ptp-1, dhs-5, mct-4, fkb-4, lpr-6, aqp-4, ZC190.4, wdr-62, cdf-2, C50B8.4, sgca-1, F46G10.1, spon-1, unc-82, M03F4.6, lim-9, jph-1,
ifd-1, pqn-24, stn-2, lpr-5, K11H12.11, pmp-2, B0198.3, lpr-4, twf-2, samt-1, hhat-1, C52G5.2, T05C3.6, bbs-8, T13H5.1, Y9C2UA.1, Y71F9B.9, pat-2, bre-1, dlk-1, C05C8.7, nstp-3, unc-98, pcyt-2.2, inx-12,
C18E9.5, F43B10.1, nhx-9, lgc-27, arl-3, mxt-1, clhm-1, bbs-2, lgc-20, hum-4, bar-1, lfe-2, lpr-1, ZC449.2, K10D3.4, F37C4.4, dma-1, lntl-1, act-4, tbc-7, K08B12.1, lpr-3, ZC247.2, cka-2, C35C5.10,
Y41D4B.17, mlt-3, dec-7, atf-4, cor-1, F11E6.9, tns-1, atgp-1, gly-6, unc-115, oac-46, cest-5.2, subs-4, bam-2, C01B10.11, C30F12.5, D2092.4, uig-1, hpo-28, F20G2.3, cutl-24, egl-15, Y55B1BL.1, mans-2, kin-2,
F13D11.4, egl-44, T04F3.4, ifo-1, F26E4.3, shc-3, Y106G6H.1, cav-2, set-18, gtnt-44, soc-2, C50B8.5, W05B5.1, C14A4.12, unc-14, tag-343, T19B10.5, swip-10, nspg-9, cutl-26, K02E10.4, ifp-1, fut-8, mig-17, F13D2.1,
C06B8.2, K02G10.5, F41D9.2, F56D2.3, hex-2, F55H12.3, nep-16, C26B9.5, C26C6.9, hlh-13, sgn-1, ceh-22, ZC374.2, F09B12.3, B0365.9, nhr-14, F16F9.4, acy-3, exc-7, C26B9.3, F35C11.4, ZK813.5, R01H10.4, itx-1, F07A11.4
